maturity-onset diabetes of the young type 6
Caenorhabditis elegans, Alliance of Genome Resources disease annotations

A maturity-onset diabetes of the young that has material basis in heterozygous mutation in the NEUROD1 gene on chromosome 2q31.

Identifier: DOID:0111104
Synonyms: maturity-onset diabetes of the young, type VI; MODY6; MODY, type 6
Parent terms: is a maturity-onset diabetes of the young
Evidence codes: IEA electronic annotation

Associated genes (1):
- cnd-1 (Neurogenic differentiation factor 1): implicated via orthology, IEA based on NEUROD1 (Hsa)
